Organism: Homo sapiens
Source: Harmonizome dataset Pathway Commons Protein-Protein Interactions
Set type: interacting protein
Association: protein-protein associations from low-throughput or high-throughput protein-protein interaction data
Measurement: association by data aggregation

Genes (579):
HSPA9 HADHA RARS1 SPTBN1 EPRS1 PFN1 RPS24 KRT2 MAPK1 PARP1 NUDC ATP5F1A MCM7 CSNK2B CFL1 PPT1 ACAT1 RPL27A NDUFS3 RPL30 MYBBP1A RPS10 UBL5 SDHB TAGLN2
KRT6A MCM5 SMCHD1 HEATR1 MYL6 AP2M1 MYL4 NPM1 RPL21 HNRNPR SLC25A5 IGF2R SNRPF CD2AP RPS8 MCM3 HNRNPA1 AARS1 MBNL1 LYN HBE1 APOE ACTC1 NDUFS1 S100A7
EPS15L1 RPS23 YES1 RPS26 TUBB6 IGF2BP1 CORO1C GCN1 HSD17B10 CCT7 DDX17 HIP1R EIF3C NDUFA2 MYH9 DYNC1H1 PRRC2C ITGB1 GP1BA HSPA5 LGALS1 BYSL SERPIND1 IGHG1 EIF3I
CTSD RPS19 PSMD9 VWF RPL10A HNRNPD TCERG1 PKM RFC4 PRKDC PSMB2 CCT4 MYH10 LRRC59 HNRNPA0 RBM14 YARS1 RPL36 GALK1 RPS3A VAMP8 FBL ELAVL1 STON2 VIM
PSMB1 VAPA FKBP4 TARDBP UBE2NL PPP1CA RPL35 F9 QARS EEF1E1 EIF4A3 ATP5ME SRP9 DDX6 EMD RPL13A XRCC6 LONP1 INPPL1 EIF2S1 TFAM PMVK RPL18A PDCD6IP HP1BP3
NCF1 ACP1 KIDINS220 EIF4E DARS1 H2BC13 ATP5PO MACROD1 KHSRP EIF3E XPO5 EIF3L PSMA6 PSMD2 HNRNPF AP2B1 SNX3 MEMO1 EEF1D RAC2 AKR7A2 ENO1 RAP1B DHX16 CIRBP
EIF4A1 RAB35 BUB3 UBE2M SLIRP NSUN2 DDX3X HNRNPA3 FSCN1 GNB1L RPS3 CCT2 FLNC NAT10 PABPC1 CAD RPL17 GANAB ANKRD17 PCM1 ATXN2L HK2 GART TBC1D15 H1-10
SEC61B IGF2BP2 CLTA PUM1 PSMA1 ABCE1 RPS7 XPO1 AP2A1 SART3 PCMT1 DDX21 SRP14 PIN1 NOP56 COASY NUP188 RAVER1 MRTO4 CCT6A RBM3 PCBP2 VDAC1 PLEC HBG1
ACTR2 KRT18 ACSM3 VTA1 FUBP1 YWHAG HNRNPC SYNCRIP TGFB1I1 CNBP ESD ANXA1 NAPA YBX1 CAPRIN1 SARS1 NAA15 EIF3A RCC2 SMARCA4 MIF SNU13 AK2 NUP210 RPLP0
MAP4 CBL PYCR1 PRMT5 HSP90AB1 FASN CNOT1 SNRPA1 DIMT1 HBA2 IPO7 RPS6 AGFG1 SERPINE2 TUBB SND1 RAB10 EPN1 IST1 PTPN11 NUP205 GNAI3 FERMT3 RPL11 LRPPRC
STOM MACF1 CYCS VASP SSRP1 TUBB4B RPS27 RUVBL2 RSL1D1 MATR3 EPS15 DDX1 RPA1 CACYBP PPID SNRPD1 DNMT1 TFRC APRT DRG1 TMPO ASNS UBAP2L CAPNS1 DECR1
RPL22 CAPN1 RPL13 PPIL1 EIF3K PRPF3 EIF4G1 PRDX6 RPS20 PPA1 GSTK1 H4C6 PCBP1 SERPINC1 PRKACA NONO PAFAH1B3 RPS18 CDK1 CLIC1 MRPL19 GOLGA7 VCP F2 RPL7A
UBR4 EIF4G2 MDH2 UPF1 ACTN4 PICALM RPS5 PES1 KRT1 ITGA4 ZYX DBN1 KRT10 SERPINA5 IPO5 CSNK1A1 RPL14 LSM3 HNRNPA2B1 AFDN RPL7 PHB2 PSMD13 UTP18 CCT3
SFPQ PHGDH SNRNP200 RPS4X RPL18 LARS1 SCAP DDX5 AP2S1 EIF3D CHCHD3 PSMA7 RPS28 VCAM1 GRB2 GP5 MDN1 NQO1 PHF5A LARP1 GMPS GTF2B FUS RAN PPP2R1A
CBX3 PSME3 TTLL12 DHX30 PNP SCRIB RPS15A RPS9 RANBP1 YTHDF2 SDHA DIAPH1 RPL4 SNRPD3 HMGB2 HNRNPU VCL RPS11 RPL32 HBZ GSTP1 SNRNP70 RPL6 RBM4 FARSB
LMNA H1-5 KRT8 SEC31A YWHAZ RAC1 F12 ACTR3 PI4KA SYK HSPE1 TLN1 SRSF1 PIK3R2 KRT16 ETF1 LDHA TRAP1 RPS21 SRM STMN1 PGAM5 RPL5 MTREX PSMB6
ARPC4 HNRNPH3 TIAL1 FLOT1 ITSN2 ADAMTSL4 CPSF7 GAPDH G3BP1 KIF2C LYPLA1 TOMM34 SEPTIN7 MCM2 RPS14 PSMD3 RPS13 ITGA5 TRIM28 CRKL PSMC6 KPNA2 SAR1B PPIH DNAJC7
S100A8 TRAF4 WDR36 TOP2A TXN DAZAP1 PTGES3 TARS1 H3-4 PTBP1 BOLA2 PSMA5 LDHB EBNA1BP2 MSN CAPZB RPS25 HNRNPDL PPP1CC ARL2 PSMD12 RPL19 AIMP2 PSMA3 PABPC4
STAT5B CCAR1 RPL12 MARS1 RPL3 PFDN2 SRSF9 CHMP2A ESYT1 EEF1B2 GLRX3 ARF5 EEF2 RPL15 HSPB1 SF1 TCP1 PDCD10 PRDX3 ANXA2 FUBP3 DDOST RAB5C MRPS23 QKI
DNM2 ARPC3 PFKP PPIA FLNA LMNB1 CSE1L CHD4 ATP5F1B HNRNPM PDHA1 TTC9C HSPA8 RPL26 DDX39B HMGA1 EIF3B NACA GP9 RALY YWHAE SDCBP ILF2 NAA38 UCK2
RPS2 ILF3 ACO2 RAP2B IMMT HNRNPL CCT8 SNRPD2 PROC PAICS NUDT21 PTPN23 MTHFD1 SF3B3 HSP90AA1 HSPD1 CLTC VARS1 KRT19 RPL10 IARS1 TIA1 TNPO1 SLC2A1 CHMP4B
RPL23A YWHAB ERLIN1 RPL8 ALDH18A1 NUP93 SEC24C ANKHD1 DDX42 PRPF8 RACK1 VDAC2 XRCC5 RPL38 EDC4 DDX18 MCM6 HBG2 PSMD11 H1-4 TOP1 RPSA MACROH2A1 HNRNPK PPP1CB
PRMT1 SRSF6 PTK2B MYO18A HNRNPH1 RPS16 RPL28 HIP1 RBMX NTPCR NUCLEOLIN CTSH PRDX2 IQGAP1 RPL31 HNRNPAB SMARCA5 BLVRB EFTUD2 NUP155 RCC1 NUP214 ATAD3A HMGB1 HSPA1B
PSMA4 PSMC5 EIF4H U2AF2

Gene list: GP1BB
glycoprotein Ib (platelet), beta polypeptide. Platelet glycoprotein Ib (GPIb) is a heterodimeric transmembrane protein consisting of a disulfide-linked 140 kD alpha chain and 22 kD beta chain. It is part of the GPIb-V-IX system that constitutes the receptor for von Willebrand factor (VWF), and mediates platelet adhesion in the arterial circulation. GPIb alpha chain provides the VWF binding site, and GPIb beta contributes to surface expression of the receptor and participates in transmembrane signaling through phosphorylation of its intracellular domain. Mutations in the GPIb beta subunit have been associated with Bernard-Soulier syndrome, velocardiofacial syndrome and giant platelet disorder. The 206 amino acid precursor of GPIb beta is synthesized from a 1.0 kb mRNA expressed in plateletes and megakaryocytes. A 411 amino acid protein arising from a longer, unspliced transcript in endothelial cells has been described; however, the authenticity of this product has been questioned. Yet another less abundant GPIb beta mRNA species of 3.5 kb, expressed in nonhematopoietic tissues such as endothelium, brain and heart, was shown to result from inefficient usage of a non-consensus polyA signal in the neighboring upstream gene (SEPT5, septin 5). In the absence of polyadenylation from its own imperfect site, the SEPT5 gene produces read-through transcripts that use the consensus polyA signal of this gene. [provided by RefSeq, Dec 2010] (NCBI Entrez Gene Database, 2812)
Link: http://www.ncbi.nlm.nih.gov/gene/2812
